PMC10261041-41467 2023 Article 39020.pdf-80-MYC MYC
Homo sapiens, Enrichr library Rummagene transcription factors

Study: PMC10261041
Set type: gene sets mined from supplementary tables of open-access papers
Resource: https://rummagene.com/

Genes (37):
- CYP1A1 (cytochrome P450 family 1 subfamily A member 1)
- MT2A (metallothionein 2A)
- LSP1 (lymphocyte specific protein 1)
- FABP5P3 (fatty acid binding protein 5 pseudogene 3)
- KRT16 (keratin 16)
- SPRR1B (small proline rich protein 1B)
- SPRR2B (small proline rich protein 2B)
- KRT6A (keratin 6A)
- ZFP36L1 (ZFP36 like 1 zinc finger CCCH-type)
- CYP1B1 (cytochrome P450 family 1 subfamily B member 1)
- SPRR2G (small proline rich protein 2G)
- S100A7 (S100 calcium binding protein A7)
- SPRR2E (small proline rich protein 2E)
- CRIP1 (cysteine rich protein 1)
- KRT6B (keratin 6B)
- CXCL14 (C-X-C motif chemokine ligand 14)
- FTH1 (ferritin heavy chain 1)
- MT1X (metallothionein 1X)
- S100A2 (S100 calcium binding protein A2)
- KRT6C (keratin 6C)
- SERPINB3 (serpin family B member 3)
- SNAI2 (snail family transcriptional repressor 2)
- SPRR2D (small proline rich protein 2D)
- TSC22D1 (TSC22 domain family member 1)
- CLDN1 (claudin 1)
- CRABP2 (cellular retinoic acid binding protein 2)
- APOE (apolipoprotein E)
- S100A8 (S100 calcium binding protein A8)
- S100A7P3 (S100 calcium binding protein A7 pseudogene 3)
- SPRR2F (small proline rich protein 2F)
- S100A9 (S100 calcium binding protein A9)
- SERPINB4 (serpin family B member 4)
- FABP5 (fatty acid binding protein 5)
- S100A7A (S100 calcium binding protein A7A)
- CCL27 (C-C motif chemokine ligand 27)
- ADRB2 (adrenoceptor beta 2)
- SPRR2A (small proline rich protein 2A)
